abnormality of the middle ear
Homo sapiens, Harmonizome dataset GWASdb SNP-Phenotype Associations

An abnormality of the middle ear. (Human Phenotype Ontology, HP_0000370)

Link: http://jjwanglab.org/gwasdb/gwasdb2/gwasdb2/go_trait/HP:0000370
Set type: phenotype
Association: gene-phenotype associations by manual GWAS curation
Measurement: genetic association by data aggregation from genome-wide association and other genetic association studies

Genes (52):
HLA-DRA, NOTCH4, HLA-DPA1, STAT4, TNPO3, PSORS1C1, AGER, TNXB, CD247, TNIP1, HLA-DPB1, RELN, SOX5, HSPA1L, WHR1, HLA-DQB2, ZNF383, MSH5, GRB10, TSBP1, PRRC2A, OPCML, ZNF527, CDH18, DYSF,
SMAD3, CNDP2, DGKQ, RBMS3, ASAP1, ZNF423, SLIT3, GALNT17, CACNA2D1, KIF7, SFSWAP, TPPP, ARMC9, TSPAN16, IRAK2, NOL10, CHODL, NPAS3, ZNF585A, C1QB, CDYL2, SUSD3, CADPS2, FBXO32, HPGDS,
IL12RB2, TICRR
